MPT_INCREASED_URINARY_SYSTEM_TUMOR_INCIDENCE
Mus musculus, MSigDB 2026.2.Mm, tumour phenotype ontology

greater than the expected number of tumors originating in the urinary system in a given population in a given time period

Exact source: MP:0010289

Members (15):
- Htatip2 (HIV-1 Tat interactive protein 2)
- Cdkn1a (cyclin dependent kinase inhibitor 1A)
- Flcn (folliculin)
- Ralgapa2 (Ral GTPase activating protein, alpha subunit 2 (catalytic))
- Tsc1 (TSC complex subunit 1)
- Pcbp4 (poly(rC) binding protein 4)
- Cdkn2c (cyclin dependent kinase inhibitor 2C)
- Trp53 (transformation related protein 53)
- Tsc2 (TSC complex subunit 2)
- Dkc1 (dyskeratosis congenita 1, dyskerin)
- Pkd1 (polycystin 1, transient receptor potential channel interacting)
- Hat1 (histone aminotransferase 1)
- Ahr (aryl-hydrocarbon receptor)
- Nf2 (neurofibromin 2)
- Sptbn1 (spectrin beta, non-erythrocytic 1)
